Organism: Drosophila melanogaster
Source: Alliance of Genome Resources disease annotations
Evidence codes: IEA electronic annotation

Associated genes (1):
- mdlc (midlife crisis): implicated via orthology, IEA based on RNF113A (Hsa)

Disease: nonphotosensitive trichothiodystrophy 5
A nonphotosensitive trichothiodystrophy characterized by sparse and brittle hair, facial dysmorphism, global developmental delays, growth deficiency, hypogonadism, and structural brain abnormalities that has material basis in hemizygous mutation in the RNF113A gene on chromosome Xq24.
Identifier: DOID:0111868
Synonyms: RNF113A-RELATED CONDITION; TTD5
Parent terms: is a X-linked dominant disease; is a nonphotosensitive trichothiodystrophy
